# Mantle Cell Lymphoma MCL

Organism: Homo sapiens
Source: Enrichr library MAGMA Drugs and Diseases
Set type: genes mapped to variants associated with a trait
Resource: https://github.com/nybell/drugsets/tree/main/DATA/GENESETS

Genes (14):
- BLK (BLK proto-oncogene, Src family tyrosine kinase)
- BMX (BMX non-receptor tyrosine kinase)
- BTK (Bruton tyrosine kinase)
- EGFR (epidermal growth factor receptor)
- ERBB2 (erb-b2 receptor tyrosine kinase 2)
- ERBB4 (erb-b2 receptor tyrosine kinase 4)
- FYN (FYN proto-oncogene, Src family tyrosine kinase)
- ITK (IL2 inducible T cell kinase)
- JAK3 (Janus kinase 3)
- LCK (LCK proto-oncogene, Src family tyrosine kinase)
- LYN (LYN proto-oncogene, Src family tyrosine kinase)
- SRC (SRC proto-oncogene, non-receptor tyrosine kinase)
- TEC (tec protein tyrosine kinase)
- TXK (TXK tyrosine kinase)
